vascular endothelial growth factor receptor-1 signaling pathway
Sus scrofa, Gene Ontology annotations

The series of molecular signals initiated by a ligand binding to a vascular endothelial growth factor receptor-1 (VEGFR-1) on the surface of a target cell, and ending with the regulation of a downstream cellular process, e.g. transcription.

Identifier: GO:0036323
Synonyms: FLT1 signaling pathway; VEGFR-1 signaling pathway; VEGFR1 signaling pathway
Parent terms: is a vascular endothelial growth factor receptor signaling pathway
Aspect: biological process
Evidence codes: IEA electronic annotation

Genes annotated directly (1):
- FLT1 (fms related receptor tyrosine kinase 1): involved in, IEA
